GO term: floral organ structural organization
Species: Arabidopsis thaliana
Database: Gene Ontology annotations
Description: The process that contributes to the act of creating the structural organization of floral organs. This process pertains to the physical shaping of a rudimentary structure.
Identifier: GO:0048450
Synonyms: floral organ structural organisation
Parent terms: is a floral organ morphogenesis; is a anatomical structure arrangement; part of flower structural organization
Aspect: biological process
Evidence codes: IBA biological aspect of ancestor

Genes annotated directly (1):
- AT4G30880 (Bifunctional inhibitor/lipid-transfer protein/seed storage 2S albumin superfamily protein): involved in, IBA
